calcium ion transmembrane transport via low voltage-gated calcium channel
Sus scrofa, Gene Ontology annotations

A process in which a calcium ion is transported from one side of a membrane to the other by means of a low voltage-gated calcium channel.

Identifier: GO:0090676
Parent terms: is a calcium ion transmembrane transport
Aspect: biological process
Evidence codes: IEA electronic annotation

Genes annotated directly (1):
- WNT3A (Wnt family member 3A): involved in, IEA
